L-valine:2-oxoglutarate transaminase activity
Sus scrofa, Gene Ontology annotations

Catalysis of the reaction: L-valine + 2-oxoglutarate = 3-methyl-2-oxobutanoate + L-glutamate.

Identifier: GO:0052655
Synonyms: L-valine aminotransferase activity; L-valine-2-oxoglutarate transaminase activity
Parent terms: is a branched-chain-amino-acid:2-oxoglutarate transaminase activity
Aspect: molecular function
Evidence codes: IBA biological aspect of ancestor; IEA electronic annotation; ISS sequence or structural similarity

Genes annotated directly (2):
- BCAT1 (branched chain amino acid transaminase 1): enables, IBA; IEA
- BCAT2 (branched chain amino acid transaminase 2): enables, IBA; ISS; IEA
